PML
Homo sapiens, miEAA, miRTarBase mature

microRNAs (3):
- hsa-miR-335-5p
- hsa-miR-378a-3p
- hsa-miR-423-3p
